Llph
Mus musculus, miEAA, miRTarBase mature

microRNAs (3):
- mmu-miR-1952
- mmu-miR-3087-3p
- mmu-miR-3471
